GO term: deacylase activity
Species: Caenorhabditis elegans
Database: Gene Ontology annotations
Description: Catalysis of the reaction: R-CO-X + H2O = R-COOH + HX, hydrolysis of an acyl group or groups from a substrate molecule.
Identifier: GO:0160215
Parent terms: is a catalytic activity
Child terms with annotated genes: aminoacyl-tRNA deacylase activity (8); acyl-CoA hydrolase activity (20); deacetylase activity (16); NAD-dependent protein lysine deacylase activity (4)
Aspect: molecular function
Evidence codes: IBA biological aspect of ancestor; IEA electronic annotation

Genes annotated directly (3):
- C25H3.14 (Acyl-coenzyme A thioesterase 13): enables, IEA
- C25H3.3 (Acyl-coenzyme A thioesterase 13): enables, IEA
- pgap-1 (GPI inositol-deacylase): enables, IBA

Further genes annotated to more specific terms (42):
aars-1, aars-2, C17C3.1, C17C3.3, C31H5.6, C37H5.13, C45B2.6, D2021.4, F25E2.3, F42H10.6, F43G6.17, F57F4.1, F59B2.3, glp-4, hach-1, hda-1, hda-10, hda-11, hda-2, hda-3, hda-4, hda-5, hda-6, hst-1, iars-1,
iars-2, ipla-7, K05B2.4, lars-1, ndx-8, pigl-1, pqn-68, sir-2.1, sir-2.2, sir-2.3, sir-2.4, T05E7.1, T07D3.9, T22B7.7, vars-1, W03D8.8, Y87G2A.2
